positive regulation of activation of membrane attack complex
Bos taurus, Gene Ontology annotations

Any process that activates, maintains or increases the frequency, rate or extent of the activation of the membrane attack complex components of the complement cascade.

Identifier: GO:0001970
Synonyms: positive regulation of activation of MAC; positive regulation of MAC assembly; positive regulation of MAC formation; positive regulation of membrane attack complex assembly; positive regulation of membrane attack complex formation; up regulation of activation of membrane attack complex
Parent terms: is a regulation of activation of membrane attack complex; is a positive regulation of complement activation
Regulates: positively regulates activation of membrane attack complex
Aspect: biological process
Evidence codes: IEA electronic annotation

Genes annotated directly (1):
- C3 (complement C3): involved in, IEA
